Cell type: Principal cells, Multiple tissues
Species: Mus musculus
Database: singleCellBase
Papers: Generation of a p16 Reporter Mouse and Its Use to Characterize and Target p16 high Cells In Vivo
Tissue: Multiple tissues

Markers, PMID 32949498 (8):
Lrp2, Aqp2, Rhcg, Hsd11b2, Aqp3, Spp2, Aqp4, Fxyd4
